Organism: Schizosaccharomyces pombe
Source: Gene Ontology annotations
Aspect: biological process
Evidence codes: IBA biological aspect of ancestor; IDA direct assay; IEA electronic annotation; IMP mutant phenotype

Genes annotated directly (4):
- cnb1 (calcineurin regulatory subunit B): involved in, IBA
- pkd2 (plasma membrane TRP-like calcium ion channel Pkd2): involved in, IDA PMID:37723847
- ppb1 (calcium-dependent serine/threonine protein phosphatase calcineurin catalytic subunit Ppb1): involved in, IMP PMID:25081204; IEA; IBA
- prz1 (calcineurin-responsive transcription factor Prz1): involved in, IMP PMID:25081204

GO term: calcineurin-mediated signaling
Any intracellular signal transduction in which the signal is passed on within the cell by activation of a transcription factor as a consequence of dephosphorylation by Ca(2+)-activated calcineurin. The process begins with calcium-dependent activation of the phosphatase calcineurin. Calcineurin is a calcium- and calmodulin-dependent serine/threonine protein phosphatase with a conserved function in eukaryotic species from yeast to humans. In yeast and fungi, calcineurin regulates stress signaling and cell cycle, and sporulation and virulence in pathogenic fungi. In metazoans, calcineurin is involved in cell commitment, organogenesis and organ development and immune function of T-lymphocytes. By a conserved mechanism, calcineurin phosphatase activates fungal Crz1 and mammalian NFATc by dephosphorylation and translocation of these transcription factors to the nucleus to regulate gene expression.
Identifier: GO:0097720
Synonyms: calcineurin-mediated signalling
Parent terms: is a calcium-mediated signaling
